Set: PC(18:1(11Z)/20:4(5Z,8Z,11Z,14Z))
Species: Homo sapiens
Database: Harmonizome dataset HMDB Metabolites of Enzymes
Link: http://www.hmdb.ca/metabolites/HMDB08081
Set type: metabolite
Association: protein-metabolite associations by manual literature curation
Measurement: association by literature curation

Genes (77):
PLSCR4 PLD4 PLSCR5 ATP8A1 CHPT1 SGMS1 ATP8B4 PLA2G10 LCAT PITPNM2 CHKA LYPLA2 PCYT1B LYPLA1 PEBP4 PLA2G2E PLSCR3 PLA2G6 ABCB4 ATP11A BDH1 PLA2G12B PNPLA6 PLD1 PLA2G4E
PLA2G4B PLSCR2 PLA2G3 PLTP PLB1 PCTP LPCAT2 PLA2G5 ATP8B1 LPCAT1 ATP8B3 PLA2G1B PLA2G2F PLSCR1 PITPNB SCGB1A1 PITPNM3 ATP11B PLA2G2D ATP10A PLD3 CLC CEPT1 PLA2G4D PLD2
MOGAT2 LPCAT3 PITPNA ATP11C PLA2G4A PLA2G4F PLCD3 ATP8A2 ATP10D ATP10B ATP8B2 PTDSS1 PCYT1A PLA2G15 ATP9A PLA2G12A PITPNM1 APOA5 PEBP1 LRAT SGMS2 ARFGAP1 PEMT PLA2G2A PLA2G4C
PLD6 PLA2G2C
